transcription by RNA polymerase II
Candida parapsilosis CDC317, Gene Ontology annotations

The synthesis of RNA from a DNA template by RNA polymerase II (RNAP II), originating at an RNA polymerase II promoter. Includes transcription of messenger RNA (mRNA) and certain small nuclear RNAs (snRNAs).

Identifier: GO:0006366
Synonyms: transcription from Pol II promoter; transcription from RNA polymerase II promoter
Parent terms: is a DNA-templated transcription
Child terms with annotated genes: transcription initiation at RNA polymerase II promoter (20); transcription elongation by RNA polymerase II (5); termination of RNA polymerase II transcription (4)
Aspect: biological process
Evidence codes: IEA electronic annotation

Genes annotated directly (2):
- CPAR2_103850 (uncharacterized protein): acts upstream of or within, IEA
- SPT6 (chromatin-remodeling histone chaperone): acts upstream of or within, IEA

Further genes annotated to more specific terms (27):
CPAR2_805660, SPT5, CPAR2_209890, SUA71, CPAR2_207040, CPAR2_400650, CPAR2_201310, CPAR2_214110, CPAR2_406780, TAF60, CPAR2_109360, CPAR2_403970, GCN5, CPAR2_302190, CPAR2_401530, ELA1, TBP1, CPAR2_108750, CPAR2_206330, MED19, CPAR2_204530, RPO21, TFA1, CPAR2_502530, RPB11,
CPAR2_700760, MED8
